sphingolipid delta-4 desaturase activity
Bos taurus, Gene Ontology annotations

Catalysis of the reaction: an N-acylsphinganine + 2 Fe(II)-[cytochrome b5] + O2 + 2 H+ = an N-acylsphing-4-enine + 2 Fe(III)-[cytochrome b5] + 2 H2O.

Identifier: GO:0042284
Synonyms: delta-4 sphingolipid desaturase activity
Parent terms: is a oxidoreductase activity, acting on paired donors, with oxidation of a pair of donors resulting in the reduction of molecular oxygen to two molecules of water
Aspect: molecular function
Evidence codes: IBA biological aspect of ancestor; IEA electronic annotation; ISS sequence or structural similarity

Genes annotated directly (2):
- DEGS1 (delta 4-desaturase, sphingolipid 1): enables, IEA; ISS; IBA
- DEGS2 (delta 4-desaturase, sphingolipid 2): enables, IEA; ISS; IBA
